Phenotype: nonsense mRNA accumulation
Species: Caenorhabditis elegans
Database: WormBase phenotype annotations
Description: Animals exhibit a decrease in the regulated breakdown of mRNA transcripts in which an amino-acid codon has changed to a premature stop codon and the 3 prime end is not protected by a poly(A) tail.
Identifier: WBPhenotype:0000508
Parent terms: is a organism metabolism processing variant

Genes whose perturbation gives this phenotype (113):
- acdh-4 (Short/branched chain specific acyl-CoA dehydrogenase, mitochondrial): (RNAi) WBPaper00040559
- adsl-1 (Adenylosuccinate lyase): (RNAi) WBPaper00040559
- B0250.19 (ncRNA): (RNAi) WBPaper00040559
- B0250.7 (DUF4258 domain-containing protein): (RNAi) WBPaper00040559
- B0280.9 (U3 small nucleolar RNA-associated protein 18 homolog): (RNAi) WBPaper00040559
- byn-1 (Cell adhesion protein byn-1): (RNAi) WBPaper00040559
- C23G10.2 (RutC family protein C23G10.2): (RNAi) WBPaper00040559
- C25A1.16 (uncharacterized protein): (RNAi) WBPaper00040559
- C48B6.2 (U3 small nucleolar ribonucleoprotein imp3): (RNAi) WBPaper00040559
- cars-1 (Cysteine--tRNA ligase, cytoplasmic): (RNAi) WBPaper00040559
- ctps-1 (CTP synthase): (RNAi) WBPaper00040559
- cyn-12 (Peptidyl-prolyl cis-trans isomerase): (RNAi) WBPaper00040559
- dhcr-7 (7-dehydrocholesterol reductase): (RNAi) WBPaper00040559
- E02H1.1 (putative dimethyladenosine transferase): (RNAi) WBPaper00040559
- eat-6 (Sodium/potassium-transporting ATPase subunit alpha): (RNAi) WBPaper00040559
- egl-45 (Eukaryotic translation initiation factor 3 subunit A): (RNAi) WBPaper00040559
- eif-1 (SUI1 domain-containing protein): (RNAi) WBPaper00040559
- eif-1.A (Eukaryotic translation initiation factor 4C): (RNAi) WBPaper00040559
- emb-9 (Collagen alpha-1(IV) chain): (RNAi) WBPaper00040559
- exos-3 (Exosome complex component RRP40): (RNAi) WBPaper00040559
- exos-7 (Ribosomal RNA-processing protein 42): (RNAi) WBPaper00040559
- F10E9.4 (uncharacterized protein): (RNAi) WBPaper00040559
- F10E9.5 (uncharacterized protein): (RNAi) WBPaper00040559
- F26E4.4 (DNA-directed RNA polymerase III subunit RPC4): (RNAi) WBPaper00040559
- F27C1.3 (Dauer Up-Regulated): (RNAi) WBPaper00040559
- F31D4.2 (Sugar phosphate phosphatase): (RNAi) WBPaper00040559
- F42C5.9 (PH domain-containing protein): (RNAi) WBPaper00040559
- F54E7.10 (ncRNA): (RNAi) WBPaper00040559
- F54E7.11 (ncRNA): (RNAi) WBPaper00040559
- F56F4.t1 (tRNA-Tyr): (RNAi) WBPaper00040559
- F57B10.8 (Activator of basal transcription 1): (RNAi) WBPaper00040559
- fat-7 (Delta(9)-fatty-acid desaturase fat-7): (RNAi) WBPaper00040559
- fath-1 (Fatty acid 2-hydroxylase): (RNAi) WBPaper00040559
- garr-1 (putative H/ACA ribonucleoprotein complex subunit 1-like protein): (RNAi) WBPaper00040559
- glp-4 (Valine--tRNA ligase): (RNAi) WBPaper00040559
- H06I04.3 (Putative rRNA methyltransferase;rRNA methyltransferase): (RNAi) WBPaper00040559
- K01A6.4 (Glycine Rich Secreted Protein): (RNAi) WBPaper00040559
- K12H4.3 (Ribosome biogenesis protein BRX1 homolog): (RNAi) WBPaper00040559
- let-611 (DNA-directed RNA polymerase III subunit RPC3): (RNAi) WBPaper00040559
- let-716 (rRNA biogenesis protein RRP5): (RNAi) WBPaper00040559
- nbs-1 (FHA domain-containing protein): (RNAi) WBPaper00040559
- ncbp-1 (Nuclear cap-binding protein subunit 1): (RNAi) WBPaper00040559
- nol-16 (Nucleolar protein 16): (RNAi) WBPaper00040559
- nola-3 (Putative H/ACA ribonucleoprotein complex subunit 3): (RNAi) WBPaper00040559
- nst-1 (Guanine nucleotide-binding protein-like 3 homolog): (RNAi) WBPaper00040559
- pbs-2 (Proteasome subunit beta): (RNAi) WBPaper00040559
- pdcd-2 (MYND-type domain-containing protein): (RNAi) WBPaper00040559
- pept-3 (Peptide transporter 3): (RNAi) WBPaper00040559
- pigb-1 (Mannosyltransferase): (RNAi) WBPaper00040559
- popl-1 (Ribonucleases P/MRP protein subunit popl-1): (RNAi) WBPaper00040559
- pqn-41 (Polyglutamine-repeat protein pqn-41): (RNAi) WBPaper00040559
- R10H10.7 (TTI1 C-terminal TPR domain-containing protein): (RNAi) WBPaper00037111
- rha-2 (Putative ATP-dependent RNA helicase rha-2): (RNAi) WBPaper00040559
- rpac-19 (putative DNA-directed RNA polymerases I and III subunit RPAC2): (RNAi) WBPaper00040559
- rpac-40 (DNA-directed RNA polymerases I and III subunit RPAC1): (RNAi) WBPaper00040559
- rpc-2 (DNA-directed RNA polymerase subunit beta): (RNAi) WBPaper00040559
- rpl-17 (Large ribosomal subunit protein uL22): (RNAi) WBPaper00040559
- rpl-18 (Large ribosomal subunit protein eL18): (RNAi) WBPaper00040559
- rpl-23 (Large ribosomal subunit protein uL14): (RNAi) WBPaper00040559
- rpl-36A (Large ribosomal subunit protein eL42): (RNAi) WBPaper00040559
- rpl-37.1 (Ribosomal protein L37): (RNAi) WBPaper00040559
- rpl-37.2 (Large ribosomal subunit protein eL37): (RNAi) WBPaper00040559
- rpl-5 (Large ribosomal subunit protein uL18): (RNAi) WBPaper00040559
- rpl-7A (Large ribosomal subunit protein eL8): (RNAi) WBPaper00040559
- rpl-8 (Large ribosomal subunit protein uL2): (RNAi) WBPaper00040559
- rpl-9 (Large ribosomal subunit protein uL6): (RNAi) WBPaper00040559
- rplp-0 (Large ribosomal subunit protein uL10): (RNAi) WBPaper00040559
- rpoa-12 (DNA-directed RNA polymerase subunit): (RNAi) WBPaper00040559
- rps-12 (Small ribosomal subunit protein eS12): (RNAi) WBPaper00040559
- rps-15A (Ribosomal Protein, Small subunit): (RNAi) WBPaper00040559
- rps-17 (Small ribosomal subunit protein eS17): (RNAi) WBPaper00040559
- rps-2 (Small ribosomal subunit protein uS5): (RNAi) WBPaper00040559
- rps-21 (Small ribosomal subunit protein eS21): (RNAi) WBPaper00040559
- rps-24 (Small ribosomal subunit protein eS24): (RNAi) WBPaper00040559
- rps-28 (Small ribosomal subunit protein eS28): (RNAi) WBPaper00040559
- rps-5 (Small ribosomal subunit protein uS7): (RNAi) WBPaper00040559
- rrp-8 (Ribosomal RNA-processing protein 8): (RNAi) WBPaper00040559
- rrsr-1 (Ribosome biogenesis regulatory protein homolog): (RNAi) WBPaper00040559
- ruvb-1 (RuvB-like 1): (RNAi) WBPaper00037111; (RNAi) WBPaper00040559
- ruvb-2 (RuvB-like 2): (RNAi) WBPaper00037111
- sars-2 (serine--tRNA ligase): (RNAi) WBPaper00040559
- sknr-1 (BZIP domain-containing protein): (RNAi) WBPaper00040559
- smg-1 (Serine/threonine-protein kinase smg-1): (allele) WBPaper00038354; (allele) WB:WBVar00143847; (RNAi) WBPaper00040559
- smg-2 (Regulator of nonsense transcripts 1): (allele) WBPaper00040453; (allele) WB:WBVar00144477; (RNAi) WBPaper00037111; 1 more
- smg-3 (MIF4G domain-containing protein): (allele) WB:WBVar00088766
- smg-4 (UPF3 domain-containing protein): (RNAi) WBPaper00040559
- smg-5 (PIN domain-containing protein): (allele) WB:WBVar00241391; (RNAi) WBPaper00040559
- smg-6 (PIN domain-containing protein;PINc domain-containing protein): (allele) WB:WBVar00241415; (allele) WB:WBVar00241424
- smg-7 (DNA/RNA-binding domain-containing protein): (allele) WB:WBVar00241447
- smg-8 (Nonsense-mediated mRNA decay factor SMG8): (RNAi) WBPaper00037111
- smgl-2 (ATP-dependent RNA helicase DHX34): (RNAi) WBPaper00040559
- smn-1 (Tudor domain-containing protein): (RNAi) WBPaper00040559
- snrp-3 (U1 small nuclear ribonucleoprotein C): (RNAi) WBPaper00040559
- spcs-1 (Signal peptidase complex subunit 1): (RNAi) WBPaper00040559
- T07A9.14 (Small ribosomal subunit protein eS24): (RNAi) WBPaper00040559
- T25G3.3 (60S ribosomal export protein NMD3): (RNAi) WBPaper00040559
- tag-151 (Pre-rRNA-processing protein TSR1 homolog): (RNAi) WBPaper00040559
- trd-1 (Tetratricopeptide repeat-containing protein trd-1): (RNAi) WBPaper00040559
- tsr-1 (Xpo1 domain-containing protein): (RNAi) WBPaper00040559
- ubc-7 (putative ubiquitin-conjugating enzyme E2 7): (RNAi) WBPaper00040559
- utp-14 (Small-subunit processome): (RNAi) WBPaper00040559
- vha-17 (V-type proton ATPase subunit e): (RNAi) WBPaper00040559
- vps-36 (Vacuolar protein-sorting-associated protein 36): (RNAi) WBPaper00040559
- Y24D9A.10 (ncRNA): (RNAi) WBPaper00040559
- Y24D9A.9 (ncRNA): (RNAi) WBPaper00040559
- Y44F5A.1 (WD repeat-containing protein 55): (RNAi) WBPaper00040559
- Y45F10D.7 (Small-subunit processome Utp21 domain-containing protein): (RNAi) WBPaper00040559
- Y49F6B.2 (Fcf2 pre-rRNA processing C-terminal domain-containing protein): (RNAi) WBPaper00040559
- Y61A9LA.10 (Bms1-type G domain-containing protein): (RNAi) WBPaper00040559
- Y75B8A.7 (U3 small nucleolar ribonucleoprotein MPP10): (RNAi) WBPaper00040559
- Y77E11A.7 (Dynein heavy chain;Dynein heavy chain 1, axonemal;PHD finger protein 10;SET domain-containing protein): (RNAi) WBPaper00040559
- Y92H12BL.1 (TRAM domain-containing protein;Threonylcarbamoyladenosine tRNA methylthiotransferase): (RNAi) WBPaper00040559
- ZK1127.4 (Protein BCCIP homolog): (RNAi) WBPaper00040559
